# postsynaptic membrane organization

Organism: Mus musculus
Source: Gene Ontology annotations
Aspect: biological process
Evidence codes: IDA direct assay; IEA electronic annotation; ISO sequence orthology

A process which results in the assembly, arrangement of constituent parts, or disassembly of a postsynaptic membrane, the specialized area of membrane facing the presynaptic membrane on the tip of the nerve ending and separated from it by a minute cleft (the synaptic cleft).

Genes annotated directly (2):
- Chrnb1 (cholinergic receptor nicotinic beta 1 subunit): involved in, IEA; ISO
- Gdnf (glial cell line derived neurotrophic factor): acts upstream of or within, IDA (occurs in muscle cell) PMID:15381279

Further genes annotated to more specific terms (33):
Chrdl1, Colq, Musk, Pick1, Lrrtm4, Cit, Nlgn3, Nrxn1, Nlgn2, Reln, Dvl1, Rer1, Apoe, Shisa7, Etv5, Dlg4, Zdhhc12, Nrxn2, Lhfpl4, Nlgn1, Rapsn, Shank3, Lrp4, Magi2, Lrrc4,
Agrn, Ephb2, Glrb, Dnaja3, Cdh2, Gria2, Htr1a, Gphn

Identifier: GO:0001941
Synonyms: post-synaptic membrane organization; postsynaptic membrane organisation
Parent terms: is a membrane organization; part of postsynapse organization
Child terms with annotated genes: skeletal muscle acetylcholine-gated channel clustering (9); glycine receptor clustering (1); postsynaptic membrane assembly (9); gamma-aminobutyric acid receptor clustering (6); AMPA glutamate receptor clustering (8); NMDA glutamate receptor clustering (6); guanylate kinase-associated protein clustering (2); postsynaptic density protein 95 clustering (7)
